NONHSAG024458
Homo sapiens, miEAA, NPInter mature

microRNAs (11):
- hsa-miR-193b-3p
- hsa-miR-204-3p
- hsa-miR-211-3p
- hsa-miR-217-5p
- hsa-miR-25-3p
- hsa-miR-296-3p
- hsa-miR-367-3p
- hsa-miR-370-3p
- hsa-miR-499a-3p
- hsa-miR-542-3p
- hsa-miR-92b-3p
